Organism: Homo sapiens
Source: ChEA3 tissue library, upper GI
Content: genes co-expressed with the factor in samples of this tissue

Co-expressed genes (300):
VCAN, FBN2, PBX1, FBN1, CCND2, COL14A1, PEG10, CDH11, GPC3, FAT4, COL5A2, ZNF449, COL1A2, ANOS1, COL5A1, RP11-161H23.8, RPL23AP33, THSD7A, TMTC2, MEST, PLEKHA5, RP11-136F16.2, RP11-648L3.1, MEIS1, FREM2,
PIEZO2, LAMA4, ZEB2, FBLN1, SESN3, ATF2, AKAP12, FREM1, ATAD2B, MTCO1P55, ZNF618, MN1, RP11-57C13.5, MMP2, SPARC, PTPRD, SGCD, TIA1, TEX47, ZNF559-ZNF177, NOVA1, UBQLN3, NFIA, AC011155.1, PCDH18,
MTND1P19, RP11-351I21.7, MXRA5, TNRC6C, SAMM50P1, IL17RD, TMEM213, FSTL1, CAPN6, MTND6P32, DLC1, GFRA1, RP11-116O11.2, PXDN, ZFHX4, SHISA3, TTC3, COL3A1, COL21A1, ANKRD50, MARCKS, SPON2, SHLD2P2, MMP16, ZNF300,
MVB12A, RP11-757C15.4, FOS, RP11-575G13.2, GUCY1B1, KCNT2, RP11-81B10.2, IGDCC3, THBS2, ADGRL2, AC000041.8, USP17L22, NRK, PTP4A1P3, LMO4, MTRNR2L11, MTRNR2L12, KMT2A, ABI3BP, SEPTIN11, PPP1R9A, OGN, HSPA1A, WHAMMP2, PRR5-ARHGAP8,
GAS1, RTL5, IL17B, METTL15, USP17L7, PSTK, RP11-144O23.8, OR51Q1, GAB1, ARRDC3, KRT8P51, LTBP4, MAGED2, RP11-301M17.2, CTD-3018O17.5, COPG2, COL1A1, C1QTNF3, ADGRL3, IGDCC4, ENPP2, GPC6, ENPP7P10, NOL8, PTCH2,
NRIP3, METTL6, ARHGAP28, NID1, RP11-138C24.2, HSPA12B, TCF4, HSPE1P21, DSEL, FGB, KCTD12, SGCE, NREP, ZNF521, MYH3, RBMS3, JMJD1C, OR2A9P, ROBO1, CDK6, RIMBP3C, RP11-491H9.4, HINT1P2, OLFML3, PHF21A,
HECTD2, APOB, FFAR1, ZNF840P, PLD3, EFNB3, NCAM1, SLITRK5, RP1-134O19.3, ESD, ZNF146, HNRNPA1P29, PDGFRA, BTF3L4P4, AFP, RP11-359E7.3, SERPINA6, DNMT3A, GULP1, DDX17, SNIP1, RP11-468N14.7, PGM5P2, MOXD1, ANKRD10,
PGGT1B, RP11-615I16.1, NFIB, RPUSD2, GPRASP2, CPXM1, NRP1, RELN, RP11-57A24.2, MDK, RANBP17, AC006355.3, CBX5, OR9A3P, PNISR, PKDCC, RP11-351I21.6, VIM, SYT15, ALB, TSPAN18, ZNF704, FLRT2, CLDN11, ADAMTS10,
CYP27C1, LDB2, GASK1B, ELN, ZKSCAN8, RPA2P1, GPC4, KLHL23, CHRM2, TAS2R3, RP11-558O12.1, PJA1, AC016716.1, ALMS1, NAALAD2, OR8B1P, MYH10, RGL1, FRMD8P1, RP11-446P9.1, FADS2, ZNF385D, NCKAP5, ZNF214, OR51I1,
ITIH2, MFAP4, COLGALT2, TBC1D3, EDNRA, ROR1, RPA2P3, GATAD2B, TMA7, SNRPGP12, SEMA5A, PPEF1, FAN1, BAZ2B, FMNL3, HMGB1P24, SEC24A, PTN, SMIM45, COMMD6, CEP170, MSX2, CCDC88A, RP11-753G20.2, COL24A1,
RP11-677M14.6, GABRA1, TSLIG1, AHSG, MAU2, OR51B2, COL6A6, MESTP3, SGCB, BMP1, CLEC11A, SERPINE4P, PRSS35, OR2B8, MTUS2, SERPINA1, OR9A1P, LOX, CALU, APOA2, NKTR, TRBV26, TAF7, TSPAN5, VPS13B,
BCLAF1, ATP1B2, PRDM6, PANK3, RBM39, BNIP3P38, MTRNR2L6, RP4-560B9.6, ELOCP33, EPHB6, MIB1, OR2F1, GTF2F2P1, TTC33, COL4A5, USP17L13, TTC21B, SERPINC1, COL6A3, FGF7, RP11-956A19.1, TRIM9, PCNX4, CMB9-22P13.1, HYPK

Transcription factor: PEG3 (paternally expressed 3)
